respiratory system cartilage
Mus musculus, Alliance of Genome Resources curated wild-type expression

Identifier: EMAPA:18694
Parent terms: is a cartilage; part of respiratory system connective tissue
Child terms with annotated genes: arytenoid cartilage (13); cricoid cartilage (46); laryngeal cartilage (38); thyroid cartilage (92); bronchus cartilage (7); trachea cartilage (34)
Aspect: anatomical structure

Genes expressed here (10):
- Gsc (goosecoid homeobox): (TS23, RNA in situ) PMID:9566956
- Sox9 (SRY (sex determining region Y)-box 9): (TS22, immunohistochemistry) PMID:40177910; (TS22, RNA in situ) PMID:28069589; 1 more
- Matn4 (matrilin 4): (TS22, immunohistochemistry) PMID:11279097
- Bmp5 (bone morphogenetic protein 5): (TS22, RNA in situ) PMID:9475750
- Ccn2 (cellular communication network factor 2): (TS23, RNA in situ) PMID:21267068
- Col2a1 (collagen, type II, alpha 1): (TS21, immunohistochemistry) PMID:28069589
- Gdf6 (growth differentiation factor 6): (TS23, RNA in situ) PMID:21267068
- Sox4 (SRY (sex determining region Y)-box 4): (TS21, RNA in situ) PMID:8614465
- Il16 (interleukin 16): (TS23, RNA in situ) PMID:21267068
- Ltbp3 (latent transforming growth factor beta binding protein 3): (TS23, RNA in situ) PMID:21267068

Further genes annotated to more specific terms (149):
Lmbr1l, Foxf1, Irx1, Sstr1, Anxa1, Rarg, H2-T22, Plekha4, Col27a1, Col9a1, Fgfr2, Matn1, Lpar4, Ppm1f, Adgrg6, Fzd9, Sema6a, Mmp16, Stk32b, Sema3d, Bmpr1b, B3galt2, Fkbp9, Aqp1, Cspg4,
Wwp2, Lats2, Kdelr3, Ssr1, Chad, Fbln2, Slc26a2, Zfp536, Tgfa, Fry, Tmem254, Flnb, Mtmr1, Acot6, Podn, Dnm3os, Sema6c, Gabbr1, Adipor2, Cds1, Slc9a6, Sepsecs, Rcn2, Pla2g4a, Erg,
Celsr2, Hmga1, Slc40a1, Cthrc1, Sfi1, Adamts19, Col8a1, Ss18l2, Ucma, Mtmr2, Abtb2, Mir470, Fbn1, Papss2, Hmga1b, Anxa5, Tgfbr1, Ppm1g, Fn1, Adgrb2, Trpv4, Hook2, Mia, Cep164, Ltbp2,
Tnfaip8, Ndrg2, Irf6, Kank1, Pax9, Bcl9l, Cacng4, P4ha3, Haus4, Fzd8, Irx2, Thsd7a, Fzd1, Eme1, Lifr, Slc26a7, Cit, Efemp2, Sptlc3, Gsk3b, Sox8, Pdlim1, Smoc1, Klf5, Rflna,
Zc3h18, Crispld1, Maob, Snai1, Cyp26b1, Rps6ka6, Rab11fip4, Adgrg1, Mapkapk2, Tmem50b, Adamts5, Satb2, Mpped2, Fgfrl1, Ceacam1, Osbpl3, Cytl1, Grk5, Mir140, Tuft1, Enpp2, Gale, Gprc5a, Nog, Stard3nl,
Clint1, Atp1b1, Mrc2, Sorbs2, Jak2, Fbn2, Mepe, Slc35e3, P3h1, Thsd4, Atf7ip, Clca2, Pkd1, Trps1, Krt8, Foxp2, Cx3cl1, Tox, Fasn, Lsr, Dmp1, Runx1, Edil3, Chst3
